SIKE1
Homo sapiens, Harmonizome dataset Pathway Commons Protein-Protein Interactions

suppressor of IKBKE 1. SIKE interacts with IKK-epsilon (IKBKE; MIM 605048) and TBK1 (MIM 604834) and acts as a suppressor of TLR3 (MIM 603029) and virus-triggered interferon activation pathways (Huang et al., 2005 [PubMed 16281057]).[supplied by OMIM, Mar 2008] (NCBI Entrez Gene Database, 80143)

Link: http://www.ncbi.nlm.nih.gov/gene/80143
Set type: interacting protein
Association: protein-protein associations from low-throughput or high-throughput protein-protein interaction data
Measurement: association by data aggregation

Genes (89):
- ACACA (acetyl-CoA carboxylase alpha)
- ANKLE2 (ankyrin repeat and LEM domain containing 2)
- APC (APC regulator of Wnt signaling pathway)
- CCSER2 (coiled-coil serine rich protein 2)
- CCT2 (chaperonin containing TCP1 subunit 2)
- CCT3 (chaperonin containing TCP1 subunit 3)
- CCT4 (chaperonin containing TCP1 subunit 4)
- CCT5 (chaperonin containing TCP1 subunit 5)
- CCT6A (chaperonin containing TCP1 subunit 6A)
- CCT6B (chaperonin containing TCP1 subunit 6B)
- CCT7 (chaperonin containing TCP1 subunit 7)
- CCT8 (chaperonin containing TCP1 subunit 8)
- CDC37 (cell division cycle 37, HSP90 cochaperone)
- CEP170B (centrosomal protein 170B)
- CEP192 (centrosomal protein 192)
- CNTROB (centrobin, centriole duplication and spindle assembly protein)
- COL4A5 (collagen type IV alpha 5 chain)
- CPAP (centrosome assembly and centriole elongation protein)
- CTNNB1 (catenin beta 1)
- CTTNBP2 (cortactin binding protein 2)
- CTTNBP2NL (CTTNBP2 N-terminal like)
- DNAJA2 (DnaJ heat shock protein family (Hsp40) member A2)
- DYNLL1 (dynein light chain LC8-type 1)
- DYNLL2 (dynein light chain LC8-type 2)
- EIF4EBP1 (eukaryotic translation initiation factor 4E binding protein 1)
- EMD (emerin)
- FGFR1OP2 (FGFR1 oncogene partner 2)
- FKBP15 (FKBP prolyl isomerase family member 15)
- FMNL1 (formin like 1)
- FRYL (FRY like transcription coactivator)
- GFOD1 (Gfo/Idh/MocA-like oxidoreductase domain containing 1)
- GOLGA2 (golgin A2)
- HDAC6 (histone deacetylase 6)
- IGBP1 (immunoglobulin binding protein 1)
- IKBKE (inhibitor of nuclear factor kappa B kinase subunit epsilon)
- KIAA1671 (KIAA1671)
- MAP1B (microtubule associated protein 1B)
- MAP1S (microtubule associated protein 1S)
- MOB4 (MOB family member 4, phocein)
- NACC1 (nucleus accumbens associated 1)
- NHSL3 (NHS like 3)
- NRF1 (nuclear respiratory factor 1)
- OFD1 (OFD1 centriole and centriolar satellite protein)
- PARVG (parvin gamma)
- PBK (PDZ binding kinase)
- PDCD10 (programmed cell death 10)
- PFDN2 (prefoldin subunit 2)
- PFDN5 (prefoldin subunit 5)
- PFDN6 (prefoldin subunit 6)
- PGAM5 (PGAM family member 5, mitochondrial serine/threonine protein phosphatase)
- PPFIA1 (PPFI scaffold protein A1)
- PPME1 (protein phosphatase methylesterase 1)
- PPP2CA (protein phosphatase 2 catalytic subunit alpha)
- PPP2CB (protein phosphatase 2 catalytic subunit beta)
- PPP2R1A (protein phosphatase 2 scaffold subunit Aalpha)
- PPP2R1B (protein phosphatase 2 scaffold subunit Abeta)
- PPP2R2A (protein phosphatase 2 regulatory subunit Balpha)
- PPP2R5C (protein phosphatase 2 regulatory subunit B'gamma)
- PPP2R5D (protein phosphatase 2 regulatory subunit B'delta)
- PPP2R5E (protein phosphatase 2 regulatory subunit B'epsilon)
- PROSER2 (proline and serine rich 2)
- PRR14L (proline rich 14 like)
- RABEP1 (rabaptin, RAB GTPase binding effector protein 1)
- RABGEF1 (RAB guanine nucleotide exchange factor 1)
- RALGAPA1 (Ral GTPase activating protein catalytic subunit alpha 1)
- RALGAPB (Ral GTPase activating protein non-catalytic subunit beta)
- RASSF3 (Ras association domain family member 3)
- RUVBL2 (RuvB like AAA ATPase 2)
- SACK1B (scaffolding CK1 anchoring protein B)
- SGO1 (shugoshin 1)
- SLMAP (sarcolemma associated protein)
- STK24 (serine/threonine kinase 24)
- STK25 (serine/threonine kinase 25)
- STK3 (serine/threonine kinase 3)
- STK4 (serine/threonine kinase 4)
- STRIP1 (striatin interacting protein 1)
- STRIP2 (striatin interacting protein 2)
- STRN (striatin)
- STRN3 (striatin 3)
- STRN4 (striatin 4)
- TAB1 (TGF-beta activated kinase 1 (MAP3K7) binding protein 1)
- TAOK1 (TAO kinase 1)
- TBK1 (TANK binding kinase 1)
- TCP1 (t-complex 1)
- TRAF3IP3 (TRAF3 interacting protein 3)
- UBC (ubiquitin C)
- VAPA (VAMP associated protein A)
- VAPB (VAMP associated protein B and C)
- VBP1 (VHL binding protein 1)
